# NR1D2

Organism: Homo sapiens
Source: Harmonizome dataset Pathway Commons Protein-Protein Interactions
Set type: interacting protein
Association: protein-protein associations from low-throughput or high-throughput protein-protein interaction data
Measurement: association by data aggregation

nuclear receptor subfamily 1, group D, member 2. This gene encodes a member of the nuclear hormone receptor family, specifically the NR1 subfamily of receptors. The encoded protein functions as a transcriptional repressor and may play a role in circadian rhythms and carbohydrate and lipid metabolism. Alternatively spliced transcript variants have been described. [provided by RefSeq, Feb 2009] (NCBI Entrez Gene Database, 9975)

Genes (19):
- SKP1 (S-phase kinase associated protein 1)
- NRF1 (nuclear respiratory factor 1)
- NR1D1 (nuclear receptor subfamily 1 group D member 1)
- CSNK2A2 (casein kinase 2 alpha 2)
- PRMT6 (protein arginine methyltransferase 6)
- NCOA5 (nuclear receptor coactivator 5)
- BHLHE40 (basic helix-loop-helix family member e40)
- TAF9 (TATA-box binding protein associated factor 9)
- UBC (ubiquitin C)
- SIN3B (SIN3 transcription regulator family member B)
- RORC (RAR related orphan receptor C)
- TAF6 (TATA-box binding protein associated factor 6)
- RGN (regucalcin)
- UBE2I (ubiquitin conjugating enzyme E2 I)
- GTF2B (general transcription factor IIB)
- HDAC1 (histone deacetylase 1)
- KAT5 (lysine acetyltransferase 5)
- NCOR1 (nuclear receptor corepressor 1)
- CUL1 (cullin 1)

Link: http://www.ncbi.nlm.nih.gov/gene/9975
